histidine-tRNA ligase activity
Candida dubliniensis CD36, Gene Ontology annotations

Catalysis of the reaction: ATP + L-histidine + tRNA(His) = AMP + diphosphate + L-histidyl-tRNA(His).

Identifier: GO:0004821
Synonyms: histidyl-tRNA synthetase activity
Parent terms: is a aminoacyl-tRNA ligase activity
Aspect: molecular function
Evidence codes: IEA electronic annotation

Genes annotated directly (1):
- HTS1 (histidine--tRNA ligase): enables, IEA
